Organism: Homo sapiens
Source: DSigDB
Evidence: PubChem bioassay activity

Targets (8):
- EHMT2 (euchromatic histone lysine methyltransferase 2): Potency 31.6228 uM; Potency 35.4813 uM
- GAA (alpha glucosidase): Potency 44.6684 uM
- GLS (glutaminase): Potency 12.5893 uM
- GMNN (geminin DNA replication inhibitor): Potency 7.9433 uM
- HPGD (15-hydroxyprostaglandin dehydrogenase): Potency 8.9125 uM
- MAPK1 (mitogen-activated protein kinase 1): Potency 1.4125 uM
- RGS4 (regulator of G protein signaling 4): Potency 9.4662 uM
- VDR (vitamin D receptor): Potency 5.6234 uM

Compound: CHEMBL95758
